# rRNA acetylation involved in maturation of SSU-rRNA

Organism: Nakaseomyces glabratus CBS 138
Source: Gene Ontology annotations
Aspect: biological process
Evidence codes: IEA electronic annotation

Any rRNA acetylation that is involved in maturation of SSU-rRNA.

Genes annotated directly (1):
- CAGL0K09614g: acts upstream of or within, IEA

Identifier: GO:1904812
Synonyms: rRNA acetylation involved in SSU-rRNA maturation
Parent terms: is a rRNA acetylation; part of maturation of SSU-rRNA
